Organism: Mus musculus
Source: miEAA, GO Annotations indirect mature

microRNAs (16):
- mmu-miR-327
- mmu-miR-26a-5p
- mmu-miR-93-5p
- mmu-miR-9-5p
- mmu-miR-106b-5p
- mmu-miR-20b-5p
- mmu-miR-24-3p
- mmu-miR-1192
- mmu-miR-106a-5p
- mmu-miR-223-3p
- mmu-miR-340-5p
- mmu-miR-20a-5p
- mmu-miR-17-5p
- mmu-miR-495-3p
- mmu-miR-27b-3p
- mmu-miR-5101

microRNA set: regulation of sarcomere organization (GO:0060297)
